Disease: developmental and epileptic encephalopathy 65
Species: Rattus norvegicus
Database: Rat Genome Database disease ontology annotations
Description: A developmental and epileptic encephalopathy characterized by onset in the first months to years of life of various types of intractable seizures, severe to profound psychomotor developmental delay, and mild facial dysmorphism that has material basis in heterozygous mutation in the CYFIP2 gene on chromosome 5q33.
Identifier: DOID:0080430
Synonyms: CYFIP2-related condition; CYFIP2-RELATED NEURODEVELOPMENTAL DISORDER; DEE65; early infantile epileptic encephalopathy 65; EIEE65
Parent terms: is a early infantile epileptic encephalopathy; is a autosomal dominant disease; is a developmental and epileptic encephalopathy
Evidence codes: ISO sequence orthology

Genes annotated directly (1):
- Cyfip2 (cytoplasmic FMR1 interacting protein 2): ISO from OMIM; ISO from ClinVar PMID:21107423
